Curated Gene Ontology annotations of one organism
Evidence codes: ISS sequence or structural similarity

mitochondrial inner membrane (cellular component, GO:0005743)
- MT-CYB (Cytochrome b): located in, ISS

Organism: Hylopetes phayrei
